omodysplasia 1
Danio rerio, Alliance of Genome Resources disease annotations

An omodysplasia that is characterized by severe congenital micromelia with shortening and distal tapering of the humeri and femora to give a club-like appearance and that has material basis in homozygous or compound heterozygous mutation in the GPC6 gene on chromosome 13q32.

Identifier: DOID:0080844
Synonyms: Congenital Micromelic Dysplasia with Dislocation of Radius; GPC6-RELATED CONDITION; Micromelic dysplasia dislocation of radius; OMOD1; omodysplasia (Maroteaux); omodysplasia, autosomal recessive
Parent terms: is a autosomal recessive disease; is a omodysplasia
Evidence codes: IEA electronic annotation

Associated genes (2):
- gpc6b (glypican 6b): implicated via orthology, IEA based on GPC6 (Hsa)
- gpc6a (glypican 6a): implicated via orthology, IEA based on GPC6 (Hsa)
